Organism: Bos taurus
Source: Gene Ontology annotations
Aspect: molecular function
Evidence codes: IEA electronic annotation; ISS sequence or structural similarity

Genes annotated directly (1):
- GRK2 (G protein-coupled receptor kinase 2): enables, ISS; IEA

GO term: Edg-2 lysophosphatidic acid receptor binding
Binding to an Edg-2 lysophosphatidic acid receptor.
Identifier: GO:0031755
Synonyms: LPA1 receptor binding
Parent terms: is a endothelial differentiation G protein-coupled receptor binding
